GO term: glutamate-gated calcium ion channel activity
Species: Sus scrofa
Database: Gene Ontology annotations
Description: Enables the transmembrane transfer of a calcium ion by a channel that opens when glutamate has been bound by the channel complex or one of its constituent parts.
Identifier: GO:0022849
Parent terms: is a glutamate-gated receptor activity; is a ligand-gated calcium channel activity
Aspect: molecular function
Evidence codes: IEA electronic annotation

Genes annotated directly: enables, IEA (6):
- GRIN2D (glutamate ionotropic receptor NMDA type subunit 2D)
- GRIK2 (glutamate ionotropic receptor kainate type subunit 2)
- GRIN2A (glutamate ionotropic receptor NMDA type subunit 2A)
- GRIK3 (glutamate ionotropic receptor kainate type subunit 3)
- GRIN2B (glutamate ionotropic receptor NMDA type subunit 2B)
- GRIN1 (glutamate ionotropic receptor NMDA type subunit 1)
